mitochondrial permeability transition pore complex
Candida albicans SC5314, Gene Ontology annotations

A protein complex that connects the inner and outer membranes of animal mitochondria and acts as a pore that can open transiently to allow free diffusion of solutes between the mitochondrial matrix and the cytosol. The pore complex is formed of the voltage-dependent anion channel (VDAC), the adenine nucleotide translocase (ANT) and cyclophilin-D (CyP-D).

Identifier: GO:0005757
Synonyms: mitochondrial PT pore complex; MPTP complex
Parent terms: is a pore complex; is a mitochondrial protein-containing complex; part of mitochondrial envelope
Aspect: cellular component
Evidence codes: IBA biological aspect of ancestor

Genes annotated directly (1):
- PET9 (ADP/ATP carrier protein): part of, IBA
